# establishment of vesicle localization

Organism: Homo sapiens
Source: Gene Ontology annotations
Aspect: biological process
Evidence codes: IEA electronic annotation; IMP mutant phenotype; ISS sequence or structural similarity

The directed movement of a vesicle to a specific location.

Genes annotated directly (6):
- TESK1 (testis associated actin remodelling kinase 1): involved in, IMP PMID:25849865
- SYT11 (synaptotagmin 11): involved in, ISS; IEA
- LIMK2 (LIM domain kinase 2): involved in, IMP PMID:25849865
- MYO5A (myosin VA): involved in, IEA
- IKBKG (inhibitor of nuclear factor kappa B kinase regulatory subunit gamma): involved in, IMP (occurs in mitotic spindle pole) PMID:24561039
- RAB11A (RAB11A, member RAS oncogene family): involved in, IMP (occurs in mitotic spindle pole) PMID:24561039

Further genes annotated to more specific terms (97):
ACTN4, AP1G1, AP3B1, AP3B2, AP3D1, AP3M1, AP3M2, AP3S1, AP3S2, ARL6, BBS2, BBS4, BBS5, BBS7, BICDL1, BICDL2, BLOC1S1, BLOC1S2, BLOC1S3, BLOC1S4, BLOC1S5, BLOC1S6, BTBD8, CADPS, CADPS2,
CCDC186, CDK5, CDR2L, CLN3, COPS5, DNM1, DNM2, DNM3, DTNBP1, DYNC1I1, F8A1, FNBP1L, FYCO1, GPR143, HAP1, HTT, ITGA4, KIF13A, KIF16B, KIF1A, KIF1B, KIF1C, KIF28P, KIF3A, KIF3B,
KIF5A, KIF5B, KIF5C, KIFAP3, KIFC2, LIN7A, LIN7B, LIN7C, MAP2K1, MKKS, MLPH, MREG, MX1, MX2, NDE1, NDEL1, PAFAH1B1, PDZD11, PPFIA2, RAB11B, RAB17, RAB1A, RAB27A, RAB3A, SHROOM2,
SNAP25, SNAPIN, SNCA, SPG11, STXBP1, STXBP2, STXBP3, SYBU, SYNJ1, SYT4, TANC2, TMEM230, TOR1A, TRAK1, TRAK2, TRIM46, TSG101, UNC13A, UNC13B, UNC13C, VAMP7, WASL

Identifier: GO:0051650
Synonyms: establishment of vesicle localisation
Parent terms: is a vesicle localization; is a establishment of localization in cell; is a establishment of organelle localization
Child terms with annotated genes: synaptic vesicle transport (41); establishment of pigment granule localization (20); vesicle cytoskeletal trafficking (55); dense core granule transport (9); exosomal secretion (4); dense core granule exocytosis (9); clathrin-dependent extracellular exosome endocytosis (1)
